Peptidase S8/S53 domain
Homo sapiens, Harmonizome dataset InterPro Predicted Protein Domain Annotations

Link: https://www.ebi.ac.uk/interpro/entry/IPR000209
Set type: protein domain
Association: protein-protein domain associations by sequence similarity to domain signatures
Measurement: association by computational motif search

Genes (11):
- FURIN (furin, paired basic amino acid cleaving enzyme)
- MBTPS1 (membrane bound transcription factor peptidase, site 1)
- PCSK1 (proprotein convertase subtilisin/kexin type 1)
- PCSK2 (proprotein convertase subtilisin/kexin type 2)
- PCSK4 (proprotein convertase subtilisin/kexin type 4)
- PCSK5 (proprotein convertase subtilisin/kexin type 5)
- PCSK6 (proprotein convertase subtilisin/kexin type 6)
- PCSK7 (proprotein convertase subtilisin/kexin type 7)
- PCSK9 (proprotein convertase subtilisin/kexin type 9)
- TPP1 (tripeptidyl peptidase 1)
- TPP2 (tripeptidyl peptidase 2)
